# tRNA guanylyltransferase activity

Organism: Rattus norvegicus
Source: Gene Ontology annotations
Aspect: molecular function
Evidence codes: IBA biological aspect of ancestor; IEA electronic annotation; ISO sequence orthology; ISS sequence or structural similarity

Catalysis of the posttranscriptional addition of a guanyl residue to the 5' end of a tRNA molecule; observed for His tRNAs.

Genes annotated directly (1):
- Thg1l (tRNA-histidine guanylyltransferase 1-like): enables, IEA; ISS; IBA; ISO

Identifier: GO:0008193
Parent terms: is a RNA guanylyltransferase activity; is a catalytic activity, acting on a tRNA
